# NR1H4 (nuclear receptor subfamily 1 group H member 4)

Organism: Homo sapiens
Source: ChEA3 tissue library, hematopoietic
Content: genes co-expressed with the factor in samples of this tissue

Co-expressed genes (300):
PTPRT GAPDHP66 RP4-659I19.1 OR10W1 RP5-1012F16.2 GET1P1 UGT2A3P7 RP11-304C16.3 AC062022.1 RP11-426K3.1 NDUFS5P2 CIR1P1 OR8A1 OR8I4P PRELID3BP1 DPPA4 RP11-588H23.5 CSRP3 PATE2 GAPDHP72 OR8I2 RP11-74M13.4 SLC17A6 LINC02898 RP5-965K10.3
GDF6 GAPDHP49 ATP6V0E1P2 OSBPL6 RGS12 DAPK2 ZMYND10 FRRS1L RP11-38O23.4 CTD-2351A8.1 OSTF1P1 NFU1P2 HMGB1P19 SLC9C1 RP11-111G20.3 OR4A17P RP11-18O15.1 OR10P1 AC009310.1 PICK1 CSMD1 CLUHP6 YWHAQP9 KIF3A ZSCAN5C
ELAVL2 NDNF ZNF971P SORCS1 RP11-335M9.1 SLC25A23 ZNF716 ZNF99 OR51I2 CECR7 PRELID3BP11 SEPTIN14 MGP MEGF8 CCDC127 MPST TMEM200C SLC47A1P1 SPHKAP PPP2R2C RAD23BP1 ZNF431 RPS24P12 DYNC2H1 RPUSD4
OR51H2P MMP16 RP11-274B18.3 KRT71 SPACA9 FMO10P PSG3 TRAV23DV6 HTR3A SLITRK2 IMPG1 RP11-486A14.1 OR4A45P RP11-96C23.12 DHRS1 C10orf90 SPC25 ITIH4 SCART1 ADAM20P3 TRMT9B AC107081.1 RP11-153I24.5 LRRC66 NXN
FASTK GET4 SBSPON OR51A3P RP11-81H14.4 PDE7B TMEM192 CFAP54 PAWR MYO3B EXTL3 ALG14 HSD3B7 UGT2B27P GSDMA CYP46A1 GAS2L2 SERPINA11 FN3K UBXN8 WDR90 TAF3 SEPTIN7P2 TRIM51HP ATP10B
TPRKBP1 BRI3P1 CFAP263 HSPA8P18 C4orf36 GDPGP1 AC111155.1 ATP1B2 RP11-308N19.5 CFAP221 TMEM231 RP5-1118D24.2 LDHAL6EP ANKEF1 PRR23C CCZ1B CYP27C1 ZNF37A RP11-183C12.1 SLC16A10 REPS2 TUBB4A MAP1S CRTAC1 ATP5PBP6
RHBG RBFA RP4-640E24.1 USE1 RNASEL CIR1P2 GRID2 KCNJ5 CNGB1 GCNT3 CTSV RPH3A SLC35E3 ZFPM2 RPL7AP57 CH17-13I23.1 RP11-111M22.2 RUFY3 SLC25A31 STMP1 EFCAB5 OR10G2 USP9YP30 RP11-536C10.2 FTHL18P
RP3-437C15.2 COX6CP5 RP11-28O3.1 TRBV21OR9-2 RP11-498E11.2 APOL5 MTND4P11 CHCHD2P5 RP11-386G11.11 CTB-186H2.2 RP11-336A10.7 CTD-2014N11.1 AC010731.4 OR6C70 UGT1A5 FTH1P27 SLC6A13 ABCD4 TRIM36 MTCO2P25 RP11-359H3.4 CTC-457E21.10 CBLL2 RNF144B TMEM97P1
FBXO43 CTD-2535P7.1 CAMKMT TOMM22P1 RP11-481N16.1 RPL23AP40 OR4C1P DESI1 ABCG8 CTD-2266L18.1 RP11-687F6.4 RP11-368J21.3 OR56B3P RP1-66C13.4 COX6CP15 RP11-333E13.4 ARHGAP36 ZSWIM1 CREG2 KRT8P38 TCP10L3 SIGLEC18P BRD7P6 TAFA1 LL22NC03-102D1.16
DUSP18 LALBA KRTDAP C9orf57 PIMREG RP3-419C19.2 KAAG1 HSCB ARMC9 FMN2 PSG6 FAM221A RP11-328J14.2 IGHVII-43-1D HACE1 HSPD1P3 LGALS13 UBE2V2 TUBGCP2 RP11-160N1.11 RP11-731C17.1 ABCC9 TAF1L B3GNT6 KARS1P2
HMGCL TIRAP AGR3 TSSK1B ADCY8 HLA-P L1TD1 LONRF2P2 TUBBP8 RP11-325O24.2 MPLKIP SPAG11A RP1-164F3.8 GPR78 NXF2 OTOA KPNA7 YPEL5P1 COX5BP2 PGAM1P4 RP1-172N19.4 GREB1 HTR1A TMEM266 RP11-489C13.1
NXPE2 IMPDH1P6 PLA2G2D TTC4P1 USP12PX CYB5AP5 AL121657.4 ITIH6 SCGB2B2 OACYLP NIP7P2 ZNF791 INO80C RP1-8B22.2 TRBV6-9 OR56A5 PHB1P11 GS1-259H13.7 RP11-30M20.1 PTCHD3 RP11-846F4.11 SNN KRT74 NIPA2P1 THUMPD1P1
